# PLXNC1

Organism: Homo sapiens
Source: miEAA, miRTarBase mature

microRNAs (12):
hsa-miR-19b-3p, hsa-miR-4719, hsa-miR-105-5p, hsa-miR-7853-5p, hsa-miR-335-5p, hsa-miR-299-5p, hsa-miR-26b-5p, hsa-miR-603, hsa-miR-193b-3p, hsa-miR-8485, hsa-miR-222-3p, hsa-miR-19a-3p
